# esophagus adenocarcinoma

Organism: Homo sapiens
Source: Alliance of Genome Resources disease annotations
Evidence codes: IAGP association of genotype and phenotype; IDA direct assay; IEA electronic annotation; IEP expression pattern; IMP mutant phenotype

An esophageal carcinoma that derives from epithelial cells of glandular origin.

Associated genes (39):
- ABL1 (ABL proto-oncogene 1, non-receptor tyrosine kinase): implicated, IAGP PMID:21472143
- ARID1A (AT-rich interaction domain 1A): marker, IEP PMID:31906887
- BCL2 (BCL2 apoptosis regulator): implicated, IAGP PMID:21472143
- BECN1 (beclin 1): marker, IEP PMID:22301112 | marker via orthology, IEA based on Becn1 (Rno)
- BIRC3 (baculoviral IAP repeat containing 3): implicated, IDA PMID:26291056
- CASP8 (caspase 8): implicated, IAGP PMID:21472143
- CDC5L (cell division cycle 5 like): marker, IEP PMID:15725809
- CTSB (cathepsin B): marker, IEP PMID:9770500
- CYP19A1 (cytochrome P450 family 19 subfamily A member 1): implicated, IAGP PMID:21472143
- CYP24A1 (cytochrome P450 family 24 subfamily A member 1): marker, IEP PMID:30187205
- EMX2 (empty spiracles homeobox 2): marker, IEP PMID:31432154
- ERCC1 (ERCC excision repair 1, endonuclease non-catalytic subunit): implicated, IAGP PMID:18478337
- FAS (Fas cell surface death receptor): marker, IEP PMID:10340890
- FOXA1 (forkhead box A1): marker, IEP PMID:12234996
- FOXP1 (forkhead box P1): implicated, IAGP PMID:26383589
- GHRL (ghrelin and obestatin prepropeptide): implicated, IAGP PMID:21472143
- GPX3 (glutathione peroxidase 3): implicated, IAGP PMID:22715394
- GRB7 (growth factor receptor bound protein 7): implicated, IMP PMID:32737994; IDA PMID:31809243
- GSTM1 (glutathione S-transferase mu 1): implicated, IAGP PMID:17064856
- GSTT1 (glutathione S-transferase theta 1): implicated, IAGP PMID:17064856
- KDR (kinase insert domain receptor): implicated, IAGP PMID:21472143
- MIR21 (microRNA 21): marker, IEP PMID:26481465
- MMP1 (matrix metallopeptidase 1): implicated, IAGP PMID:19321798
- MMP12 (matrix metallopeptidase 12): implicated, IAGP PMID:19321798
- MMP14 (matrix metallopeptidase 14): implicated, IAGP PMID:21472143
- MMP3 (matrix metallopeptidase 3): implicated, IAGP PMID:19321798
- MMP9 (matrix metallopeptidase 9): marker, IEP PMID:25562781
- NOS3 (nitric oxide synthase 3): implicated, IAGP PMID:21472143
- PTGER2 (prostaglandin E receptor 2): marker via orthology, IEA based on Ptger2 (Rno)
- PTGER3 (prostaglandin E receptor 3): marker via orthology, IEA based on Ptger3 (Rno)
- PTGER4 (prostaglandin E receptor 4): marker via orthology, IEA based on Ptger4 (Rno)
- PTGES (prostaglandin E synthase): marker via orthology, IEA based on Ptges (Rno)
- PTGS1 (prostaglandin-endoperoxide synthase 1): marker via orthology, IEA based on Ptgs1 (Rno)
- PTGS2 (prostaglandin-endoperoxide synthase 2): marker, IEP PMID:12055587 | marker via orthology, IEA based on Ptgs2 (Rno)
- SLC67A1 (solute carrier family 67 member 1): implicated, IDA PMID:23243219
- SMO (smoothened, frizzled class receptor): implicated via orthology, IEA based on Smo (Rno)
- SOD2 (superoxide dismutase 2): implicated via orthology, IEA based on Sod2 (Rno)
- TNFRSF10A (TNF receptor superfamily member 10a): implicated, IAGP PMID:21472143
- VDR (vitamin D receptor): marker, IEP PMID:24951052 | implicated, IAGP PMID:25910066; IAGP PMID:24951052

Further genes annotated to more specific terms (2):
CYP26A1, GPX7

Identifier: DOID:4914
Synonyms: adenocarcinoma of esophagus; esophageal adenocarcinoma; oesophageal adenocarcinoma
Parent terms: is a esophageal carcinoma; is a adenocarcinoma; is a Esophageal Neoplasms
Child terms with annotated genes: Barrett's adenocarcinoma (3)
